Gene set: GOBP_RAC_PROTEIN_SIGNAL_TRANSDUCTION
Species: Homo sapiens
Database: MSigDB 2026.2.Hs, GO biological process
Description: Rac protein signal transduction
Exact source: GO:0016601

Members (60):
ABI2 AIF1 ALS2 ARF6 ARHGAP17 ARHGAP24 ARHGAP44 AUTS2 BRK1 CADM4 CCL19 CCR7 CDH13 CDKL5 CRK CRKL CYFIP1 DAG1 DBNL DOCK5 DOCK7 DOK7 ELMO1 EPS8 FARP1
FARP2 FNTA GABARAP GARRE1 GRB2 HACD3 HACE1 KBTBD6 KBTBD7 LAMA1 LARGE1 LRP4 MIR21 MIR29B1 MUSK NCKAP1 NISCH OGT PIK3CB PIK3CG RAC1 RAC3 RASGRF1 RHOG RTN4
SH3BP1 SNTA1 SOS1 SRC STMN3 TEK TIAM1 TNS3 WASF1 WNT5A
